Organism: Homo sapiens
Source: Enrichr library Rummagene kinases
Set type: gene sets mined from supplementary tables of open-access papers
Resource: https://rummagene.com/

Genes (33):
SULT4A1, ESRP2, COQ10B, LAMC3, TMEM45A, EMCN, AGO3, SCARA3, PGS1, TTYH1, ACBD4, GPR137, RAB38, RBFA, HPSE, CNTNAP1, TRIM68, TNFRSF25, NHEJ1, BORCS6, ANKRD11, FA2H, NKAIN1, XYLT2, DERL1,
ELMO3, SNIP1, CTC1, CIDEC, COA7, BCOR, FAT4, EVC

Set: PMC3470785-NIHMS377161-supplement-12.pdf-394-AKT3 AKT3
Study: PMC3470785
